carnitine O-acyltransferase activity
Drosophila melanogaster, Gene Ontology annotations

Catalysis of the transfer of an acyl group to an oxygen atom on the carnitine molecule.

Identifier: GO:0016406
Parent terms: is a acyltransferase activity, transferring groups other than amino-acyl groups
Child terms with annotated genes: carnitine O-acetyltransferase activity (3); carnitine O-palmitoyltransferase activity (2); carnitine O-octanoyltransferase activity (1)
Aspect: molecular function
Evidence codes: IEA electronic annotation

Genes annotated directly (1):
- CPT2 (Carnitine palmitoyltransferase 2): enables, IEA

Further genes annotated to more specific terms (5):
- CG5122 (uncharacterized protein)
- CG5265 (uncharacterized protein)
- CRAT (Carnitine O-Acetyl-Transferase)
- CROT (Carnitine O-octanoyltransferase)
- whd (withered)
